Organism: Homo sapiens
Source: Harmonizome dataset GeneRIF Biological Term Annotations
Set type: biological term
Association: gene-biological term associations from literature-supported statements describing functions of genes
Measurement: association by literature curation

Genes (18):
RXFP1 COMT PGR PAEP CTNNB1 ALDH1A1 VIP CRABP2 ADH1A RBP1 TAC1 TNRC6B BET1L HMGA2 NR2F2 CDKN2A PDGFRA IL10

Gene list: fibroid
A benign tumor derived from smooth muscle tissue, also known as a fibroid tumor. They rarely occur outside of the UTERUS and the GASTROINTESTINAL TRACT but can occur in the SKIN and SUBCUTANEOUS TISSUE, probably arising from the smooth muscle of small blood vessels in these tissues.. A benign smooth muscle neoplasm arising from the body of the uterus. It is characterized by the presence of spindle cells with cigar-shaped nuclei, interlacing fascicles, and a whorled pattern.|An uncommon benign neoplasm arising from the bone. It is characterized by the presence of spindle-shaped or stellate chondrocytes, a lobulated growth pattern, myxoid stroma formation, and sometimes multinucleated giant cells. It has been associated with chromosomal rearrangement of 6q13 and 6q25 bands. The most common clinical symptom is mild, localized pain. (Experimental Factor Ontology, EFO_0000731)
